GO term: attachment of meiotic spindle microtubules to kinetochore
Species: Candida parapsilosis CDC317
Database: Gene Ontology annotations
Description: The cellular process in which spindle microtubules become physically associated with the proteins making up the kinetochore complex in meiosis.
Identifier: GO:0051316
Synonyms: attachment of spindle microtubules to meiotic chromosome
Parent terms: is a attachment of spindle microtubules to kinetochore; is a meiotic cell cycle process; part of meiotic metaphase chromosome alignment
Child terms with annotated genes: spindle attachment to meiosis I kinetochore (1); attachment of meiotic spindle microtubules to meiosis II kinetochore (1)
Aspect: biological process
Evidence codes: IEA electronic annotation

Genes annotated directly (1):
- IPL1 (aurora kinase): acts upstream of or within, IEA

Further genes annotated to more specific terms (2):
CDC5, PDS5
